Organism: Homo sapiens
Source: Enrichr library GTEx Tissues V8 2023
Set type: genes expressed above or below average in a tissue or tissue sample
Resource: https://gtexportal.org/home/

Up-regulated or higher (100):
- ADAP1 (ArfGAP with dual PH domains 1)
- ADGRB2 (adhesion G protein-coupled receptor B2)
- ADRA1D (adrenoceptor alpha 1D)
- AGAP2 (ArfGAP with GTPase domain, ankyrin repeat and PH domain 2)
- AK5 (adenylate kinase 5)
- APC (APC regulator of Wnt signaling pathway)
- ASPHD1 (aspartate beta-hydroxylase domain containing 1)
- B3GAT1 (beta-1,3-glucuronyltransferase 1)
- B3GAT2 (beta-1,3-glucuronyltransferase 2)
- BHLHE22 (basic helix-loop-helix family member e22)
- C1QL2 (complement C1q like 2)
- CABP7 (calcium binding protein 7)
- CACNG8 (calcium voltage-gated channel auxiliary subunit gamma 8)
- CAMK2A (calcium/calmodulin dependent protein kinase II alpha)
- CCDC85B (coiled-coil domain containing 85B)
- CERCAM (cerebral endothelial cell adhesion molecule)
- CHCHD6 (coiled-coil-helix-coiled-coil-helix domain containing 6)
- CNIH2 (cornichon family AMPA receptor auxiliary protein 2)
- CNIH3 (cornichon family AMPA receptor auxiliary protein 3)
- COPS9 (COP9 signalosome subunit 9)
- CPLX2 (complexin 2)
- CPNE6 (copine 6)
- CTXN1 (cortexin 1)
- DEAF1 (DEAF1 transcription factor)
- DGKZ (diacylglycerol kinase zeta)
- DLG2 (discs large MAGUK scaffold protein 2)
- DLGAP3 (DLG associated protein 3)
- DOK6 (docking protein 6)
- ELFN2 (extracellular leucine rich repeat and fibronectin type III domain containing 2)
- EPHA5 (EPH receptor A5)
- FEZF2 (FEZ family zinc finger 2)
- FGF13 (fibroblast growth factor 13)
- FIBCD1 (fibrinogen C domain containing 1)
- FKBP1B (FKBP prolyl isomerase 1B)
- FOXD4L3 (forkhead box D4 like 3)
- FXYD7 (FXYD domain containing ion transport regulator 7)
- GRIA1 (glutamate ionotropic receptor AMPA type subunit 1)
- HRK (harakiri, BCL2 interacting protein)
- HSD11B1L (hydroxysteroid 11-beta dehydrogenase 1 like)
- HTR1A (5-hydroxytryptamine receptor 1A)
- ICAM5 (intercellular adhesion molecule 5)
- IDS (iduronate 2-sulfatase)
- JPH3 (junctophilin 3)
- KCNAB2 (potassium voltage-gated channel subfamily A regulatory beta subunit 2)
- KCNG2 (potassium voltage-gated channel modifier subfamily G member 2)
- KCNH3 (potassium voltage-gated channel subfamily H member 3)
- KCNK4 (potassium two pore domain channel subfamily K member 4)
- KCNMB2 (potassium calcium-activated channel subfamily M regulatory beta subunit 2)
- KCNN1 (potassium calcium-activated channel subfamily N member 1)
- LY6H (lymphocyte antigen 6 family member H)
- MAP3K10 (mitogen-activated protein kinase kinase kinase 10)
- MAS1 (MAS1 proto-oncogene, G protein-coupled receptor)
- MATK (megakaryocyte-associated tyrosine kinase)
- MMP17 (matrix metallopeptidase 17)
- MPPED1 (metallophosphoesterase domain containing 1)
- NCS1 (neuronal calcium sensor 1)
- NEUROD6 (neuronal differentiation 6)
- NEUROG3 (neurogenin 3)
- NPTXR (neuronal pentraxin receptor)
- NRIP3 (nuclear receptor interacting protein 3)
- NSMF (NMDA receptor synaptonuclear signaling and neuronal migration factor)
- OLIG1 (oligodendrocyte transcription factor 1)
- OLIG2 (oligodendrocyte transcription factor 2)
- OPALIN (oligodendrocytic myelin paranodal and inner loop protein)
- PCDH11Y (protocadherin 11 Y-linked)
- PDE6B (phosphodiesterase 6B)
- PDZD4 (PDZ domain containing 4)
- PIK3R2 (phosphoinositide-3-kinase regulatory subunit 2)
- PLPPR3 (phospholipid phosphatase related 3)
- PLPPR4 (phospholipid phosphatase related 4)
- PLPPR5 (phospholipid phosphatase related 5)
- PPM1E (protein phosphatase, Mg2+/Mn2+ dependent 1E)
- PPP1R9B (protein phosphatase 1 regulatory subunit 9B)
- PRKCG (protein kinase C gamma)
- PRR18 (proline rich 18)
- PRR7 (proline rich 7, synaptic)
- PSD (pleckstrin and Sec7 domain containing)
- PSRC1 (proline and serine rich coiled-coil 1)
- RAPGEF4 (Rap guanine nucleotide exchange factor 4)
- RASL10A (RAS like family 10 member A)
- RFK (riboflavin kinase)
- RNF208 (ring finger protein 208)
- RTP5 (receptor transporter protein 5 (putative))
- SCN3B (sodium voltage-gated channel beta subunit 3)
- SEMA6B (semaphorin 6B)
- SEZ6L (seizure related 6 homolog like)
- SH3GL3 (SH3 domain containing GRB2 like 3, endophilin A3)
- SHANK1 (SH3 and multiple ankyrin repeat domains 1)
- SHTN1 (shootin 1)
- SLC17A7 (solute carrier family 17 member 7)
- SLC24A3 (solute carrier family 24 member 3)
- SLCO1A2 (solute carrier organic anion transporter family member 1A2)
- SMIM10L2A (small integral membrane protein 10 like 2A)
- SNPH (syntaphilin)
- ST6GALNAC5 (ST6 N-acetylgalactosaminide alpha-2,6-sialyltransferase 5)
- STUM (stum, mechanosensory transduction mediator homolog)
- TMEM151A (transmembrane protein 151A)
- TMEM160 (transmembrane protein 160)
- TMEM235 (transmembrane protein 235)
- VSTM2L (V-set and transmembrane domain containing 2 like)

Set: Brain - Hippocampus Male 50-59
